Set: Bone Marrow-L2-CD8 Memory
Species: Homo sapiens
Database: Enrichr library Azimuth 2023
Set type: marker genes of a cell type
Resource: https://azimuth.hubmapconsortium.org/

Genes (9):
- BCL11B (BCL11 transcription factor B)
- CD3E (CD3 epsilon subunit of T-cell receptor complex)
- CD6 (CD6 molecule)
- CD8A (CD8 subunit alpha)
- GZMK (granzyme K)
- IL7R (interleukin 7 receptor)
- PIK3IP1 (phosphoinositide-3-kinase interacting protein 1)
- SPOCK2 (SPARC (osteonectin), cwcv and kazal like domains proteoglycan 2)
- TRAC (T cell receptor alpha constant)
